Organism: Mus musculus
Source: Rat Genome Database disease ontology annotations
Evidence codes: IDA direct assay; IEP expression pattern; IMP mutant phenotype; ISO sequence orthology

Genes annotated directly (216):
- Abat: treatment, ISO PMID:24890317
- Adk: ISO PMID:11423084; ISO PMID:9932716
- Adm: ISO from CTD PMID:17043245; ISO PMID:17043245
- Adora1: ISO PMID:20065990
- Adra1a: ISO PMID:10841349
- Adra2a (adrenergic receptor, alpha 2a): ISO PMID:17959985
- Adra2c: ISO PMID:20007733
- Adrb1: ISO PMID:19283893
- Ager: ISO from CTD PMID:25014009 | treatment, ISO PMID:24077211; ISO PMID:25014009
- Agt (angiotensinogen): ISO from CTD PMID:9613798
- Aif1: ISO PMID:17284346; ISO from CTD PMID:27093858
- Akr1b1: ISO PMID:12505670
- Alox12: ISO from CTD PMID:12582831
- Alox5 (arachidonate 5-lipoxygenase): ISO from CTD PMID:12582831
- Ano3: ISO PMID:23872594
- Anxa1: ISO PMID:21990306; ISO PMID:9222544
- Aqp4: ISO PMID:16219025
- Avp: ISO from CTD PMID:9613798
- Bace1: ISO PMID:28012171
- Bdkrb1: IMP PMID:12637034; ISO PMID:12927641; ISO from CTD PMID:17989505
- Bdkrb2: ISO PMID:10188975; ISO from CTD PMID:17989505; ISO PMID:19300402
- Bdnf: IMP PMID:12435470; IMP PMID:12470870; ISO PMID:10779676; 4 more
- Becn1: ISO PMID:23665054
- C3: ISO PMID:23588254
- Cacna1b: ISO PMID:17567797
- Cacna1h: ISO from CTD PMID:19577366
- Cacna1i: ISO PMID:17112407
- Cacna2d1 (calcium channel, voltage-dependent, alpha2/delta subunit 1): ISO from CTD PMID:11245671
- Calca: ISO from CTD PMID:12787826; ISO PMID:21958434
- Camk2a: ISO PMID:18042863; ISO from CTD PMID:20053885
- Capn2: treatment, ISO PMID:25150005
- Cartpt: ISO from CTD PMID:21167239
- Cat: treatment, ISO PMID:23658840; ISO PMID:23952340
- Cck: ISO PMID:15647484
- Cckbr: ISO from CTD PMID:11880531; ISO PMID:15647484
- Ccl2 (C-C motif chemokine ligand 2): IMP PMID:20737477; ISO from CTD PMID:17881535; ISO PMID:18419759; 2 more
- Ccl5: ISO PMID:18076762; ISO PMID:18656466
- Ccr2 (C-C motif chemokine receptor 2): IMP PMID:24907405; ISO PMID:18076762; ISO PMID:18419759; 3 more
- Ccr5: IMP PMID:22033364; IMP PMID:23147416; ISO PMID:18076762; 1 more
- Cfl1: ISO PMID:24962708
- Chrna5: ameliorates, ISO PMID:15652389
- Chrna7: ameliorates, ISO PMID:20619541
- Clcn1: ISO from ClinVar PMID:10430417
- Cnr1: ISO from CTD PMID:17572696
- Cnr2: ISO from CTD PMID:17572696
- Comt: IMP PMID:20726980; ISO from CTD PMID:28195063
- Crcp: ISO PMID:12895509
- Crhr1: ISO from CTD PMID:28434951
- Csf3: treatment, ISO PMID:24253780
- Csk: ISO from CTD PMID:16769263
- Ctss: IMP PMID:21802389; ISO PMID:22213084
- Cx3cl1: ISO PMID:19249394 | treatment, ISO PMID:22647647
- Cx3cr1: IMP PMID:20524966; IMP PMID:20609517; ISO PMID:16324111; 3 more
- Cxcl12: ISO PMID:28638088
- Cxcl15: ISO from CTD PMID:10401557
- Cxcr2: ISO PMID:19283893
- Cxcr4: ISO PMID:28638088 | treatment, ISO PMID:30142543
- Cybb: IMP PMID:20679217
- Dlg4: ISO PMID:20531396
- Drd3: ISO from CTD PMID:20433900
- Dusp1: treatment, ISO PMID:22540262; ISO PMID:22901764
- Dusp6: treatment, ISO PMID:22901764
- Edn1 (endothelin 1): IEP PMID:23347081; ISO from CTD PMID:19429182 | susceptibility, IMP PMID:15664691
- Enpp2: treatment, ISO PMID:20392816
- Ep300: ISO PMID:25263804
- Epha4 (Eph receptor A4): ISO PMID:16959251
- Ephx2: ISO PMID:16962614
- Erbb4: ISO PMID:30989724
- Esr1: IMP PMID:19285805
- Esr2: IMP PMID:19285805; ISO PMID:17056036
- F2: IMP PMID:16251448
- F2r: IDA PMID:12717003; ISO PMID:11877315 | severity, IMP PMID:19674841
- Fcgr1: ameliorates, ISO PMID:32510872
- Fos: ISO PMID:22160634; ISO from CTD PMID:27093858
- Fto: treatment, IMP PMID:34102854
- Gad1: ISO PMID:27277808 | treatment, ISO PMID:26752351
- Gal: ISO from CTD PMID:12787826
- Gdnf: ISO from CTD PMID:20457222
- Gfap: ISO PMID:16219025; ISO from CTD PMID:27093858
- Gfra1: ISO PMID:16464682
- Gja1: ISO PMID:23374942; ISO from CTD PMID:34286406 | treatment, ISO PMID:24631560
- Gper1: ISO from CTD PMID:25280432
- Gria1: treatment, IEP PMID:27816787
- Grin1: ISO from CTD PMID:27093858
- Grin2a: ISO PMID:29758384
- Grin2b: ISO from CTD PMID:20042082 | treatment, ISO PMID:24204988
- Grk2: severity, ISO PMID:22796071 | treatment, ISO PMID:25466829; ISO PMID:26064176; ISO PMID:26935064
- Grm8: IDA PMID:17113112
- Hif1a: ISO PMID:18691814
- Hmgb1: ISO from CTD PMID:27474498 | treatment, ISO PMID:24077211; ISO PMID:30142543
- Hnf1a: ISO from ClinVar PMID:25741868
- Hoxd1: ISO from CTD PMID:21151121
- Htr2a (5-hydroxytryptamine (serotonin) receptor 2A): ISO from CTD PMID:17888573; ISO PMID:20039957; ISO PMID:20531396; 1 more
- Htr7: ISO PMID:21693130; ISO PMID:21843960
- Igf1: ISO from CTD PMID:9452187
- Il10: ISO from CTD PMID:17174526; ISO PMID:23957449 | treatment, ISO PMID:22820166; ISO PMID:24077211
- Il13 (interleukin 13): treatment, ISO PMID:11399514
- Il17a: ISO PMID:23192794 | treatment, ISO PMID:23246025
- Il18: treatment, ISO PMID:19036970
- Il1a: ISO from CTD PMID:12727271
- Il1b: ISO from CTD PMID:10401557; ISO PMID:15317861; ISO PMID:22265659; 2 more
- Il1r1: IMP PMID:11585580; ISO PMID:19022353
- Il1rl1 (interleukin 1 receptor-like 1): ISO from CTD PMID:40097042
- Il1rn: ISO from CTD PMID:15317861; ISO PMID:22933159; ISO PMID:23092240 | severity, ISO PMID:10903985 | treatment, ISO PMID:17959986
- Il2: ISO PMID:12755376; ISO PMID:22189457 | treatment, ISO PMID:18423867
- Il33: ISO PMID:29329586
- Il6: ISO from CTD PMID:10401557; ISO PMID:18988309; ISO PMID:23953943
- Il6ra: ISO PMID:23953943
- Insr: ISO from CTD PMID:18331706 | treatment, IEP PMID:23511693
- Itga1: ISO PMID:14984413; ISO PMID:15836982
- Itga2 (integrin alpha 2): ISO from CTD PMID:18234883
- Itga3: ISO PMID:14984413; ISO PMID:15836982
- Itga5 (integrin alpha 5 (fibronectin receptor alpha)): ISO PMID:14984413; ISO PMID:15836982
- Itgb1: ISO PMID:14984413; ISO PMID:15836982
- Itpr1: ISO PMID:25972297
- Jak2: ISO PMID:18636982 | treatment, IMP PMID:23511693
- Jak3: treatment, ISO PMID:21434883
- Kcnc4: ISO PMID:17855600
- Kcnk2: IMP PMID:16675954
- Kcnq3: ISO PMID:23352759
- Kmo: treatment, ISO PMID:26524415
- Kng1: ISO from CTD PMID:10401557
- Kng2: ISO PMID:20868656
- Lepr: ISO from CTD PMID:29143802
- Map1lc3a: ISO PMID:23665054
- Map2k3: onset, IMP PMID:19427893
- Mapk1: ISO from CTD PMID:12941468
- Mapk3 (mitogen-activated protein kinase 3): ISO from CTD PMID:12941468
- Mapk7: ISO from CTD PMID:17237256
- Mapk8: ISO from CTD PMID:27093858
- Mapk9: ISO from CTD PMID:27093858
- Mc1r: ISO from CTD PMID:19996949
- Mc4r: ISO PMID:20081244
- Mecp2: ISO from CTD PMID:33010341
- Men1: ISO PMID:20369282
- Mfn2: ISO from CTD PMID:28587902; ISO PMID:28587902
- Mir15b: ISO PMID:28012171
- Mir17: severity, ISO PMID:26222740
- Mir381: treatment, ISO PMID:30142543
- Mir500: ISO PMID:27277808
- Mir96: treatment, ISO PMID:24234845
- Mmp3: ISO from CTD PMID:18754875; ISO PMID:22056600
- Mpz: ISO from CTD PMID:16676325
- Mtor: ISO PMID:24382350
- Nectin1: ISO PMID:27394444
- Nefh: treatment, ISO PMID:21071147
- Ngf: IMP PMID:16203088; ISO PMID:11425916; ISO PMID:18448607; 2 more | treatment, ISO PMID:22839415; ISO PMID:27208420
- Ngfr: treatment, ISO PMID:23324933
- Nlgn2: ISO PMID:23891900
- Nos1: ISO from CTD PMID:19300402; ISO PMID:23909597
- Nos2: ISO from CTD PMID:17989504
- Npy: treatment, ISO PMID:19556004
- Nrg1: ISO PMID:22212401; ISO PMID:30989724
- Ntf3: ISO from CTD PMID:15659614
- Ntrk1: ISO PMID:17667845; ISO PMID:20351485
- Ntrk2: IMP PMID:12470870; ISO PMID:21958434
- Ntsr1 (neurotensin receptor 1): ISO PMID:22396077
- Oprk1: treatment, ISO PMID:16924480
- Oprl1: ISO PMID:12106803
- Oprm1: ISO from CTD PMID:17996026
- P2rx2: ISO from CTD PMID:19383439
- P2rx3: ISO from CTD PMID:19383439
- P2rx4: treatment, ISO PMID:29927790
- P2ry12: IDA PMID:20398327; ISO PMID:20136836
- Pawr: treatment, ISO PMID:17179954
- Pdyn: ISO from CTD PMID:17670969
- Penk: treatment, ISO PMID:23235561
- Pla2g4a: ISO PMID:16203828
- Pnoc: ISO from CTD PMID:12665541; ISO PMID:31932450
- Pomc: treatment, ISO PMID:19934807
- Ppp2ca: ISO PMID:26732138
- Prkcb: ISO PMID:16360284
- Prkce: ISO from CTD PMID:11738263
- Prkcg: ISO from CTD PMID:19955894 | treatment, ISO PMID:12560106
- Prkcz: ISO from CTD PMID:27899695
- Prkg1: treatment, IMP PMID:14973199
- Prok2: ISO from CTD PMID:16793879
- Prokr1: ISO from CTD PMID:16793879
- Ptafr: treatment, ISO PMID:16925995
- Ptger1: ISO from CTD PMID:11375261; ISO PMID:17413918
- Ptger2: ISO PMID:17413918
- Ptger3: ISO PMID:17413918
- Ptger4: treatment, ISO PMID:20423341
- Ptges3: ISO PMID:16192391
- Ptgs1: ISO PMID:17413918; ISO from CTD PMID:17989504
- Ptgs2: ISO PMID:15464832; ISO from CTD PMID:17112505
- Pthlh: ISO from CTD PMID:16769263
- Raf1: ISO from CTD PMID:18976650
- Rgs4: treatment, ISO PMID:27641322
- Scn10a: ISO from CTD PMID:16545521; ISO PMID:19070548
- Scn11a: ISO from CTD PMID:23264124
- Sin3a: ISO PMID:17553988
- Slc12a5: ISO from CTD PMID:20086212
- Slc17a8: ISO PMID:22160634
- Sparc: ISO from CTD PMID:20714283
- Src: ISO PMID:27394444
- Stat3 (signal transducer and activator of transcription 3): treatment, ISO PMID:24098399
- Syn2: ISO from CTD PMID:18701217
- Tac1: ISO from CTD PMID:10499367
- Tacr1: ISO from CTD PMID:15964684
- Tcf7l2: ISO from CTD PMID:33607128
- Tgfbr1: ISO PMID:26645248
- Thbd: ISO from CTD PMID:27474498 | treatment, ISO PMID:24004409
- Tlr2 (toll-like receptor 2): IMP PMID:17355971; ISO PMID:24204973
- Tlr4: IMP PMID:15809417; ISO PMID:20714435; ISO PMID:24204973
- Tnf: IEP PMID:18790011; IMP PMID:10825476; IMP PMID:18790011; 5 more
- Tnfrsf11b: ISO from CTD PMID:16769263
- Tnfrsf1a: IMP PMID:20417692; IMP PMID:21145890; ISO PMID:12752784; 1 more | treatment, ISO PMID:21712071; ISO PMID:24257399
- Tnfrsf1b: IMP PMID:18463260; ISO PMID:22652595
- Tph2: ISO PMID:27983993
- Trpa1: ISO from CTD PMID:18234885; ISO PMID:18954467 | treatment, IMP PMID:27812120; ISO PMID:26393428
- Trpc1: ISO PMID:19439599
- Trpc6: ISO PMID:19439599
- Trpv1: ISO from CTD PMID:12151517; ISO PMID:21958434 | treatment, ISO PMID:15615864; ISO PMID:15837818; ISO PMID:16420034; 1 more
- Trpv4: ISO from CTD PMID:18234883
- Vip: ISO from CTD PMID:12787826

Disease: Hyperalgesia
An increased sensation of pain or discomfort produced by mimimally noxious stimuli due to damage to soft tissue containing NOCICEPTORS or injury to a peripheral nerve.
Identifier: DOID:9002211
Synonyms: Allodynia; Allodynias, Tactile; Allodynias, Thermal; Hyperalgesia, Primary; Hyperalgesias; Hyperalgesia, Secondary
Parent terms: is a Pain; is a Somatosensory Disorders
